Set: ceramide biosynthetic process (GO:0046513)
Species: Caenorhabditis elegans
Database: WormEnrichr library Coexpression Predicted GO Biological Process 2018
Set type: genes predicted for the term from their co-expression with genes already linked to it

Genes (122):
- F43C11.7 (RING-type domain-containing protein)
- R09F10.1 (Papain family cysteine protease)
- rhi-1 (putative rho GDP-dissociation inhibitor)
- lgmn-1 (legumain)
- cdr-2 (CaDmium Responsive)
- camt-1 (Calmodulin-binding transcription activator homolog 1)
- F47E1.2 (Solute carrier organic anion transporter family member)
- sulp-8 (STAS domain-containing protein)
- clec-52 (C-type lectin domain-containing protein)
- F25E2.3 (Acyl-CoA thioesterase II)
- Y47G6A.5 (Tyrosine-protein kinase)
- fkh-9 (Forkhead transcription factor fkh-9)
- ras-1 (R-RAS related)
- Y51B9A.9 (Protein kinase domain-containing protein)
- slc-17.6 (MFS domain-containing protein;Major facilitator superfamily (MFS) profile domain-containing protein)
- lin-18 (Inactive tyrosine-protein kinase RYK)
- msi-1 (RNA-binding protein Musashi homolog 1)
- nhx-4 (Sodium/hydrogen exchanger)
- nlp-40 (Peptide P4)
- sdz-27 (SKN-1 Dependent Zygotic transcript)
- cyp-33C7 (CYtochrome P450 family)
- sek-4 (mitogen-activated protein kinase kinase)
- F41C3.8 (MARVEL domain-containing protein)
- tsp-15 (Tetraspanin-15)
- sqst-2 (ZZ-type domain-containing protein)
- math-38 (MATH domain-containing protein)
- C26B9.5 (Serine protease K12H4.7)
- cup-16 (uncharacterized protein)
- ftn-1 (Ferritin)
- ncr-1 (NPC intracellular cholesterol transporter 1 homolog 1)
- dcar-1 (G-protein coupled receptors family 1 profile domain-containing protein)
- C31H5.6 (BAAT/Acyl-CoA thioester hydrolase C-terminal domain-containing protein;BAAT/acyl-CoA thioester hydrolase protein)
- zipt-2.1 (Zinc transporter ZIP3)
- rei-2 (Guanine nucleotide exchange factor rei-2)
- prx-13 (Peroxisomal membrane protein PEX13)
- ets-9 (ETS domain-containing protein)
- cnnm-2 (Metal transporter cnnm-2)
- Y73B6BL.37 (Lipase_GDSL domain-containing protein)
- aex-4 (t-SNARE protein aex-4)
- ZK550.6 (putative phytanoyl-CoA dioxygenase)
- aagr-1 (P-type domain-containing protein)
- gcp-2.1 (Glutamate carboxypeptidase 2 homolog)
- syx-2 (Putative syntaxin-2)
- nhx-5 (Sodium/hydrogen exchanger)
- smf-3 (NRAMP-like transporter smf-3)
- asp-14 (Peptidase A1 domain-containing protein)
- ptr-20 (SSD domain-containing protein)
- swt-1 (Sugar transporter SWEET1)
- ugt-23 (UDP-glucuronosyltransferase)
- fat-1 (Omega-3 fatty acid desaturase fat-1)
- catp-7 (Cation-transporting ATPase)
- Y65B4BR.1 (Lipase_GDSL domain-containing protein)
- acl-12 (Putative 1-acyl-sn-glycerol-3-phosphate acyltransferase acl-12)
- asp-12 (Peptidase A1 domain-containing protein)
- nas-7 (Zinc metalloproteinase nas-7)
- cpz-2 (cathepsin X)
- sek-6 (mitogen-activated protein kinase kinase)
- F09G2.1 (Protein kinase domain-containing protein)
- tpa-1 (Protein kinase C-like 1)
- acox-1.6 (Acyl-coenzyme A oxidase)
- pbo-4 (Na(+)/H(+) exchanger protein 7)
- sbp-1 (Processed sterol regulatory element binding protein sbp-1)
- F35C8.5 (Cholesterol 25-hydroxylase-like protein)
- cyp-34A5 (CYtochrome P450 family)
- kin-29 (Serine/threonine-protein kinase kin-29)
- avr-15 (Ig-like domain-containing protein;Neurotransmitter-gated ion-channel transmembrane domain-containing protein)
- nas-5 (Zinc metalloproteinase nas-5)
- spp-1 (Saposin B-type domain-containing protein)
- nuc-1 (Deoxyribonuclease-2)
- pah-1 (Phenylalanine-4-hydroxylase)
- lgc-34 (Neurotransmitter-gated ion-channel ligand-binding domain-containing protein)
- F56F10.1 (Putative serine protease F56F10.1)
- C50F4.8 (CPG4 domain-containing protein)
- sulp-7 (SLC26A/SulP transporter domain-containing protein;STAS domain-containing protein)
- cyp-34A9 (CYtochrome P450 family)
- R07E3.1 (Papain family cysteine protease;Pept_C1 domain-containing protein)
- npr-28 (G-protein coupled receptors family 1 profile domain-containing protein)
- C18B12.4 (RING-type domain-containing protein)
- clec-71 (C-type lectin domain-containing protein)
- Y51A2D.13 (PLD phosphodiesterase domain-containing protein)
- flr-1 (amiloride-sensitive sodium channel family protein)
- fshr-1 (G-protein coupled receptors family 1 profile domain-containing protein)
- lat-2 (Latrophilin-like protein LAT-2)
- Y4C6B.2 (Amino acid transporter transmembrane domain-containing protein)
- nhr-69 (Nuclear hormone receptor family member nhr-69)
- asp-5 (Peptidase A1 domain-containing protein)
- ctl-2 (Peroxisomal catalase 1)
- egrh-1 (Early growth response factor homolog 1)
- glc-1 (Glutamate-gated chloride channel alpha)
- F26A3.4 (Protein-tyrosine-phosphatase)
- lfe-2 (Inositol-trisphosphate 3-kinase homolog)
- sma-10 (Leucine-rich repeats and immunoglobulin-like domains protein sma-10)
- siah-1 (E3 ubiquitin-protein ligase siah-1)
- upb-1 (Beta-ureidopropionase)
- fat-6 (Delta(9)-fatty-acid desaturase fat-6)
- ipp-5 (inositol-polyphosphate 5-phosphatase;putative type I inositol 1,4,5-trisphosphate 5-phosphatase)
- saeg-1 (Suppressor of activated egl-4 protein 1)
- smp-2 (Sema domain-containing protein)
- srp-6 (Serpin domain-containing protein)
- prk-2 (Serine/threonine-protein kinase prk-2)
- gba-1 (Putative glucosylceramidase 1)
- Y38F1A.8 (Serpentine Receptor, class T)
- rtkn-1 (PH domain-containing protein)
- ceh-18 (Homeobox protein ceh-18;POU domain protein)
- Y105C5A.24 (Protein kinase domain-containing protein)
- W02B12.1 (Lipase_GDSL domain-containing protein)
- ptr-23 (SSD domain-containing protein)
- cyp-37B1 (Cytochrome P450)
- fat-5 (Delta(9)-fatty-acid desaturase fat-5)
- dhhc-2 (Palmitoyltransferase)
- snf-3 (Sodium- and chloride-dependent betaine transporter)
- sesn-1 (Sestrin homolog)
- npr-5 (G-protein coupled receptors family 1 profile domain-containing protein)
- F13H8.11 (Lipase_GDSL domain-containing protein)
- ccch-1 (C3H1-type domain-containing protein)
- pcp-1 (Putative serine protease pcp-1)
- vhp-1 (Tyrosine-protein phosphatase vhp-1;protein-tyrosine-phosphatase)
- ttm-2 (Protein ttm-2)
- gid-2 (RING-Gid-type domain-containing protein)
- snt-5 (C2 domain-containing protein)
- nhr-8 (Nuclear hormone receptor family member nhr-8)
- faah-1 (Fatty acid amide hydrolase 1)
